PMC10243915-uxad037 Suppl Supplementary Table S1B-Table s3b.pdf-25-GSK3A GSK3A
Homo sapiens, Enrichr library Rummagene kinases

Study: PMC10243915
Set type: gene sets mined from supplementary tables of open-access papers
Resource: https://rummagene.com/

Genes (36):
- ALKBH5 (alkB homolog 5, RNA demethylase)
- ARL5B (ARF like GTPase 5B)
- BRD10 (bromodomain containing 10)
- CMPK2 (cytidine/uridine monophosphate kinase 2)
- CNOT1 (CCR4-NOT transcription complex subunit 1)
- DELE1 (DAP3 binding cell death enhancer 1)
- EIF2AK2 (eukaryotic translation initiation factor 2 alpha kinase 2)
- EIF2S1 (eukaryotic translation initiation factor 2 subunit alpha)
- ENO1 (enolase 1)
- EPRS1 (glutamyl-prolyl-tRNA synthetase 1)
- FAM222B (family with sequence similarity 222 member B)
- GLRX3 (glutaredoxin 3)
- HADHA (hydroxyacyl-CoA dehydrogenase trifunctional multienzyme complex subunit alpha)
- ISG15 (ISG15 ubiquitin like modifier)
- MAP3K12 (mitogen-activated protein kinase kinase kinase 12)
- MAU2 (MAU2 sister chromatid cohesion factor)
- MMP28 (matrix metallopeptidase 28)
- MRPS16 (mitochondrial ribosomal protein S16)
- NCBP1 (nuclear cap binding protein subunit 1)
- NCOA6 (nuclear receptor coactivator 6)
- NDUFA5 (NADH:ubiquinone oxidoreductase subunit A5)
- OTUD6B (OTU deubiquitinase 6B)
- PDHX (pyruvate dehydrogenase complex component X)
- PTBP1 (polypyrimidine tract binding protein 1)
- PTPN1 (protein tyrosine phosphatase non-receptor type 1)
- RAD51AP1 (RAD51 associated protein 1)
- RAP2C (RAP2C, member of RAS oncogene family)
- RBM18 (RNA binding motif protein 18)
- RFX3 (regulatory factor X3)
- RNF7 (ring finger protein 7)
- SNX4 (sorting nexin 4)
- TOMM40 (translocase of outer mitochondrial membrane 40)
- TTF2 (transcription termination factor 2)
- ZNF275 (zinc finger protein 275)
- ZNF48 (zinc finger protein 48)
- ZNF780A (zinc finger protein 780A)
